Relations of Homo sapiens GTF3C6 in curated interaction databases, through Pathway Commons

GTF3C6 interacts with APP (BioGRID) [PMID 21832049]; BIN3 (IntAct/BioGRID) [PMID 28514442]; BRCA1 (BioGRID) [PMID 26831064]; BRD4 (BioGRID) [PMID 32416067]; CD44 (IntAct/BioGRID) [PMID 28514442, 33961781]; CFH (BioGRID) [PMID 34943047]; CPSF2 (BioGRID) [PMID 22939629]; CUL3 (BioGRID) [PMID 35563538]; DDX39A (BioGRID) [PMID 32393512]; EZH2 (BioGRID) [PMID 27634302]; GTF3C1 (IntAct/BioGRID) [PMID 17409385, 22939629, 35831314]; GTF3C2 (IntAct/BioGRID) [PMID 17409385, 22939629, 35831314]; GTF3C3 (IntAct/BioGRID) [PMID 17409385, 22939629, 35831314]; GTF3C4 (IntAct/BioGRID) [PMID 17409385, 22939629, 35831314]; GTF3C5 (IntAct/BioGRID) [PMID 17409385, 22939629, 35831314]; INIP (BioGRID) [PMID 22939629]; ITFG1 (BioGRID) [PMID 25437307]; NXF1 (BioGRID) [PMID 22658674]; PCNA (IntAct) [PMID 26030842]; RPL15 (BioGRID) [PMID 33961781]; SMAD2 (BioGRID) [PMID 27703004]; SPANXN2 (BioGRID) [PMID 33961781]; SPATC1L (IntAct/BioGRID) [PMID 32296183]; SRRM2 (BioGRID) [PMID 16159877]; TNIP2 (BioGRID) [PMID 27609421].
GTF3C6 interacts with ZCCHC10 (BioGRID) [PMID 33961781]; ZNF460 (BioGRID) [PMID 33961781]; ZNF785 (BioGRID) [PMID 33961781].
GTF3C6 is in a complex with GTF3C1 (IntAct) [PMID 14681455, 17409385, 30053100, 37418517]; GTF3C2 (IntAct) [PMID 14681455, 17409385, 30053100, 37418517]; GTF3C3 (IntAct) [PMID 14681455, 17409385, 30053100, 37418517]; GTF3C4 (IntAct) [PMID 14681455, 17409385, 30053100, 37418517]; GTF3C5 (IntAct) [PMID 14681455, 17409385, 30053100, 37418517].